Organism: Homo sapiens
Source: miEAA, KEGG mature

microRNAs (262):
hsa-let-7a-5p, hsa-let-7b-5p, hsa-let-7c-5p, hsa-let-7d-5p, hsa-let-7e-5p, hsa-let-7f-5p, hsa-let-7g-5p, hsa-let-7i-5p, hsa-miR-100-5p, hsa-miR-106b-5p, hsa-miR-10a-5p, hsa-miR-1206, hsa-miR-1226-3p, hsa-miR-1227-3p, hsa-miR-1228-3p, hsa-miR-124-3p, hsa-miR-124-5p, hsa-miR-1252-5p, hsa-miR-1257, hsa-miR-1264, hsa-miR-1273h-5p, hsa-miR-1277-5p, hsa-miR-1293, hsa-miR-1298-5p, hsa-miR-1301-3p,
hsa-miR-1305, hsa-miR-1323, hsa-miR-142-3p, hsa-miR-149-3p, hsa-miR-149-5p, hsa-miR-155-5p, hsa-miR-16-5p, hsa-miR-17-3p, hsa-miR-185-5p, hsa-miR-186-5p, hsa-miR-18a-5p, hsa-miR-190a-3p, hsa-miR-1915-5p, hsa-miR-192-3p, hsa-miR-192-5p, hsa-miR-193b-3p, hsa-miR-196a-5p, hsa-miR-196b-5p, hsa-miR-19a-3p, hsa-miR-19b-3p, hsa-miR-208a-5p, hsa-miR-208b-5p, hsa-miR-20b-3p, hsa-miR-215-5p, hsa-miR-216a-5p,
hsa-miR-218-5p, hsa-miR-219b-5p, hsa-miR-221-3p, hsa-miR-222-3p, hsa-miR-223-5p, hsa-miR-24-3p, hsa-miR-26b-5p, hsa-miR-296-3p, hsa-miR-297, hsa-miR-299-3p, hsa-miR-3064-3p, hsa-miR-3064-5p, hsa-miR-3074-3p, hsa-miR-30a-5p, hsa-miR-30b-3p, hsa-miR-30b-5p, hsa-miR-30c-1-3p, hsa-miR-30c-2-3p, hsa-miR-30c-5p, hsa-miR-30d-5p, hsa-miR-30e-5p, hsa-miR-3122, hsa-miR-3137, hsa-miR-3165, hsa-miR-3173-3p,
hsa-miR-3190-5p, hsa-miR-3197, hsa-miR-3202, hsa-miR-331-3p, hsa-miR-335-3p, hsa-miR-335-5p, hsa-miR-339-5p, hsa-miR-340-5p, hsa-miR-342-3p, hsa-miR-34a-5p, hsa-miR-34b-3p, hsa-miR-3611, hsa-miR-3612, hsa-miR-3616-5p, hsa-miR-363-5p, hsa-miR-3652, hsa-miR-3665, hsa-miR-3672, hsa-miR-3675-3p, hsa-miR-3689a-3p, hsa-miR-3689b-3p, hsa-miR-3689c, hsa-miR-369-3p, hsa-miR-374a-5p, hsa-miR-374b-5p,
hsa-miR-375-3p, hsa-miR-383-3p, hsa-miR-3913-5p, hsa-miR-3924, hsa-miR-3926, hsa-miR-3929, hsa-miR-3976, hsa-miR-409-3p, hsa-miR-421, hsa-miR-4255, hsa-miR-4272, hsa-miR-4284, hsa-miR-4430, hsa-miR-4433a-3p, hsa-miR-4446-5p, hsa-miR-4458, hsa-miR-4464, hsa-miR-4466, hsa-miR-4470, hsa-miR-4478, hsa-miR-4480, hsa-miR-4483, hsa-miR-4484, hsa-miR-4485-5p, hsa-miR-4486,
hsa-miR-4491, hsa-miR-4500, hsa-miR-4505, hsa-miR-450a-1-3p, hsa-miR-4533, hsa-miR-455-5p, hsa-miR-4635, hsa-miR-4649-3p, hsa-miR-4657, hsa-miR-4659a-5p, hsa-miR-4659b-5p, hsa-miR-4666a-5p, hsa-miR-4672, hsa-miR-4679, hsa-miR-4684-5p, hsa-miR-4691-3p, hsa-miR-4695-5p, hsa-miR-4709-5p, hsa-miR-4714-3p, hsa-miR-4715-3p, hsa-miR-4728-5p, hsa-miR-4733-3p, hsa-miR-4746-3p, hsa-miR-4748, hsa-miR-4761-5p,
hsa-miR-4768-3p, hsa-miR-4776-3p, hsa-miR-4786-5p, hsa-miR-4793-3p, hsa-miR-484, hsa-miR-485-5p, hsa-miR-496, hsa-miR-5011-5p, hsa-miR-504-5p, hsa-miR-505-3p, hsa-miR-505-5p, hsa-miR-508-5p, hsa-miR-5087, hsa-miR-511-3p, hsa-miR-513c-5p, hsa-miR-514b-5p, hsa-miR-5191, hsa-miR-541-5p, hsa-miR-548ao-5p, hsa-miR-548as-3p, hsa-miR-548ax, hsa-miR-548c-3p, hsa-miR-548o-3p, hsa-miR-548s, hsa-miR-550b-3p,
hsa-miR-5580-3p, hsa-miR-5582-5p, hsa-miR-5585-5p, hsa-miR-5587-5p, hsa-miR-5589-5p, hsa-miR-567, hsa-miR-5690, hsa-miR-5692b, hsa-miR-5692c, hsa-miR-573, hsa-miR-574-5p, hsa-miR-5787, hsa-miR-6073, hsa-miR-6079, hsa-miR-615-3p, hsa-miR-619-5p, hsa-miR-627-5p, hsa-miR-650, hsa-miR-6504-5p, hsa-miR-6506-5p, hsa-miR-6512-3p, hsa-miR-6513-5p, hsa-miR-653-3p, hsa-miR-653-5p, hsa-miR-657,
hsa-miR-665, hsa-miR-671-5p, hsa-miR-6720-5p, hsa-miR-6740-5p, hsa-miR-6741-5p, hsa-miR-6745, hsa-miR-6746-5p, hsa-miR-6748-5p, hsa-miR-675-5p, hsa-miR-6756-5p, hsa-miR-6758-5p, hsa-miR-6762-3p, hsa-miR-6765-3p, hsa-miR-6765-5p, hsa-miR-6766-5p, hsa-miR-6768-5p, hsa-miR-6769a-5p, hsa-miR-6769b-5p, hsa-miR-6771-3p, hsa-miR-6771-5p, hsa-miR-6776-5p, hsa-miR-6779-5p, hsa-miR-6780a-5p, hsa-miR-6785-5p, hsa-miR-6788-5p,
hsa-miR-6793-5p, hsa-miR-6799-5p, hsa-miR-6817-3p, hsa-miR-6822-3p, hsa-miR-6842-3p, hsa-miR-6849-3p, hsa-miR-6853-3p, hsa-miR-6856-5p, hsa-miR-6864-3p, hsa-miR-6867-5p, hsa-miR-6873-3p, hsa-miR-6878-5p, hsa-miR-6883-5p, hsa-miR-6884-5p, hsa-miR-6885-3p, hsa-miR-6891-5p, hsa-miR-7106-5p, hsa-miR-7110-3p, hsa-miR-7159-5p, hsa-miR-7160-5p, hsa-miR-760, hsa-miR-766-3p, hsa-miR-7703, hsa-miR-7847-3p, hsa-miR-7851-3p,
hsa-miR-7977, hsa-miR-8057, hsa-miR-8068, hsa-miR-8081, hsa-miR-873-3p, hsa-miR-873-5p, hsa-miR-887-5p, hsa-miR-924, hsa-miR-92a-3p, hsa-miR-937-5p, hsa-miR-942-3p, hsa-miR-98-5p

microRNA set: Selenocompound metabolism
